cytosolic [4Fe-4S] assembly targeting complex
Caenorhabditis elegans, Gene Ontology annotations

A protein complex capable of condensing two 2Fe-2S clusters into one 4Fe-4S center in the cytoplasm and nucleus. In humans it consists of MMS19, CIAO1, CIAO2A/CIAO2B, CIAO3. MMS19, CIAO1 and CIAO2A/CIAO2B form a tight 'core' complex, whereas CIAO3 is an 'external' component of this complex.

Identifier: GO:0097361
Synonyms: CIA targeting complex
Parent terms: is a intracellular protein-containing complex; is a iron-sulfur cluster assembly complex
Aspect: cellular component
Evidence codes: IBA biological aspect of ancestor; IEA electronic annotation

Genes annotated directly (4):
- ciao-2B (MIP18 family protein F45G2.10): part of, IBA; IEA
- ciao-1 (putative cytosolic iron-sulfur protein assembly protein CIAO1 homolog): part of, IEA; IBA
- oxy-4 (putative cytosolic Fe-S cluster assembly factor oxy-4): part of, IBA
- mms-19 (MMS19 nucleotide excision repair protein): part of, IBA; IEA
